GO term: tRNA thio-modification
Species: Escherichia coli K-12
Database: Gene Ontology annotations
Description: The addition a sulfur atom to a nucleotide in a tRNA molecule.
Identifier: GO:0034227
Synonyms: tRNA thiolation
Parent terms: is a tRNA modification
Child terms with annotated genes: tRNA wobble position uridine thiolation (7); tRNA 4-thiouridine biosynthesis (2)
Aspect: biological process
Evidence codes: IBA biological aspect of ancestor; IDA direct assay; IEA electronic annotation

Genes annotated directly (2):
- ttcA (tRNA cytosine(32) 2-sulfurtransferase TtcA): acts upstream of or within, IDA PMID:24914049 | involved in, IBA; IEA
- thiI (tRNA uridine 4-sulfurtransferase): involved in, IEA

Further genes annotated to more specific terms (7):
iscS, tusC, tusD, tusA, tusB, mnmA, tusE
